Organism: Homo sapiens
Source: miEAA, NPInter mature

microRNAs (21):
- hsa-miR-665
- hsa-miR-15b-5p
- hsa-miR-409-5p
- hsa-miR-4676-3p
- hsa-miR-503-3p
- hsa-miR-532-3p
- hsa-miR-323a-3p
- hsa-miR-424-5p
- hsa-miR-892c-3p
- hsa-miR-362-5p
- hsa-miR-493-5p
- hsa-miR-452-3p
- hsa-miR-497-3p
- hsa-miR-506-3p
- hsa-miR-6884-5p
- hsa-miR-16-1-3p
- hsa-miR-5195-3p
- hsa-miR-372-3p
- hsa-miR-302d-3p
- hsa-miR-195-3p
- hsa-miR-543

microRNA set: NONHSAG052449
